GO term: magnesium ion homeostasis
Species: Schizosaccharomyces pombe
Database: Gene Ontology annotations
Description: Any process involved in the maintenance of an internal steady state of magnesium ions within an organism or cell.
Identifier: GO:0010960
Parent terms: is a monoatomic cation homeostasis; is a inorganic ion homeostasis
Child terms with annotated genes: intracellular magnesium ion homeostasis (2)
Aspect: biological process
Evidence codes: IEA electronic annotation

Genes annotated directly (1):
- mam301 (protein Mam30): involved in, IEA

Further genes annotated to more specific terms (2):
- mnr2 (vacuolar CorA family magnesium ion transmembrane transporter Mnr2)
- SPOM_SPBC27B12.12C (CorA family magnesium ion transporter)
